Organism: Bos taurus
Source: Gene Ontology annotations
Aspect: molecular function
Evidence codes: IEA electronic annotation

Genes annotated directly (1):
- BACH1 (BTB domain and CNC homolog 1): enables, IEA

Further genes annotated to more specific terms (53):
ABHD2 AHRR AR ARNT ESR1 ESR2 ESRRA ESRRB ESRRG GPER1 HNF4A HNF4G NKX3-1 NR1D1 NR1D2 NR1H2 NR1H3 NR1H4 NR1I2 NR1I3 NR2C1 NR2E1 NR2E3 NR2F1 NR2F2
NR2F6 NR3C1 NR4A1 NR4A2 NR4A3 NR5A1 NR5A2 NR6A1 OR51E2 PDE3A PGR PPARA PPARD PPARG RARA RARB RARG RORA RORB RORC RXRA RXRB RXRG SREBF1 STAT3
THRA THRB VDR

GO term: ligand-modulated transcription factor activity
A DNA-binding transcription factor activity regulated by binding to a ligand and that modulates the transcription of specific genes and gene sets. Examples include the lac and trp repressors in E.coli and steroid hormone receptors.
Identifier: GO:0098531
Synonyms: direct ligand regulated sequence-specific DNA binding transcription factor activity; transcription factor activity, direct ligand regulated sequence-specific DNA binding
Parent terms: is a DNA-binding transcription factor activity
Child terms with annotated genes: nuclear receptor activity (53)
